Organism: Homo sapiens
Source: MSigDB 2026.2.Hs, Human Phenotype Ontology

Members (163):
ACSF3, ACVRL1, ADA2, ADAMTS3, ADAMTSL1, AIP, ALPK1, AMACR, ANO1, APP, ATM, ATP1A2, BMPR1A, BRCA2, C4A, CACNA1A, CALR, CCR1, CHEK2, CLTRN, COL4A1, COL5A1, COPB1, CSNK1D, CST3,
CTSA, CTSH, DNM1L, EDNRA, ENG, EPCAM, ERAP1, ESR1, FAS, FGFR2, FGFR3, FRMD5, GABRG2, GATA2, GDF2, GP1BA, GP1BB, GP9, GPR101, GRIN2A, GUK1, HCRT, HLA-B, HLA-DQB1, HLA-DRB1,
HTR1A, IFNGR1, IL10, IL12A, IL12A-AS1, IL12B, IL23R, JAG1, JAK2, JPH1, KCNA1, KCNJ10, KCNK18, KLRC4, KRAS, LAMB1, LGI1, LRRC7, MEFV, MICAL1, MLH1, MLX, MOG, MPL, MRPL39,
MSH2, MSH6, MT-CO1, MT-CO2, MT-CO3, MT-CYB, MT-ND1, MT-ND4, MT-ND5, MT-ND6, MT-TC, MT-TF, MT-TH, MT-TK, MT-TL1, MT-TL2, MT-TQ, MT-TS1, MT-TS2, MT-TV, MT-TW, MUTYH, MVK, MYD88, MYORG,
NAA60, NDP, NF1, NFIX, NLRP3, NOP56, NOTCH3, NPAT, OPA1, P2RY11, PDGFB, PDGFRB, PEX11B, PGK1, PIK3CA, PLAAT3, PMS1, PMS2, POLD1, POLE, POLG, POLG2, PPIB, PRORP, PRRT2,
RAB3A, RELN, RNASEH1, RPS20, RRM2B, SCN1A, SEMA4A, SH2B1, SH2B3, SLC1A3, SLC25A4, SLC2A1, SLC6A19, SMAD2, SMAD3, SMAD4, SMARCAL1, SMARCB1, SPOP, SQOR, SRPX2, STARD7, STAT4, STIM1, SUFU,
TET2, TGFBR2, TLR4, TNF, TNFRSF1A, TNFSF4, TP53, TREX1, TWIST1, TWNK, UBAC2, ZFTA, ZNF365

Set: HP_MIGRAINE
Migraine. Migraine is a chronic neurological disorder characterized by episodic attacks of headache and associated symptoms. [https://orcid.org/0000-0002-0736-9199, PMID:15304572]
Exact source: HP:0002076
